Apomys hylocoetes: curated Gene Ontology annotations
Source: UniProt-GOA
Evidence codes: ISS sequence or structural similarity

mitochondrial inner membrane (cellular component, GO:0005743)
- MT-CYB (Cytochrome b): located in, ISS
